phosphatidylinositol 3-kinase complex, class IB
Homo sapiens, Gene Ontology annotations

A class I phosphatidylinositol 3-kinase complex that possesses 1-phosphatidylinositol-4-phosphate 3-kinase activity; comprises a catalytic class IB phosphoinositide 3-kinase (PI3K) subunit and an associated regulatory subunit that is larger than, and unrelated to, the p85 proteins present in class IA complexes. Class IB PI3Ks are stimulated by G-proteins and do not interact with the SH2-domain containing adaptors that bind to Class IA PI3Ks.

Identifier: GO:0005944
Synonyms: 1-phosphatidylinositol-4-phosphate 3-kinase, class IB complex; class IB PI3K complex; phosphoinositide 3-kinase complex, class IB
Parent terms: is a phosphatidylinositol 3-kinase complex, class I
Aspect: cellular component
Evidence codes: IBA biological aspect of ancestor; IDA direct assay; IEA electronic annotation; ISS sequence or structural similarity

Genes annotated directly (4):
- PIK3CA (phosphatidylinositol-4,5-bisphosphate 3-kinase catalytic subunit alpha): part of, IBA
- PIK3CG (phosphatidylinositol-4,5-bisphosphate 3-kinase catalytic subunit gamma): part of, IDA PMID:12507995; IBA
- PIK3R5 (phosphoinositide-3-kinase regulatory subunit 5): part of, IEA; ISS
- PIK3R6 (phosphoinositide-3-kinase regulatory subunit 6): part of, IEA; ISS
